# PMC5364060-NIHMS808256-supplement-supp table1.xlsx-ES Pathway Up - Genes-PI3K AKT MTOR Signaling

Organism: Homo sapiens
Source: Enrichr library Rummagene signatures
Set type: gene sets mined from supplementary tables of open-access papers
Resource: https://rummagene.com/

Labelled up (41):
- ATF1 (activating transcription factor 1)
- PRKAA2 (protein kinase AMP-activated catalytic subunit alpha 2)
- RPS6KA3 (ribosomal protein S6 kinase A3)
- ECSIT (ECSIT signaling integrator)
- PRKAR2A (protein kinase cAMP-dependent type II regulatory subunit alpha)
- TNFRSF1A (TNF receptor superfamily member 1A)
- RALB (RAS like proto-oncogene B)
- SFN (stratifin)
- PFN1 (profilin 1)
- CDKN1A (cyclin dependent kinase inhibitor 1A)
- GRK2 (G protein-coupled receptor kinase 2)
- GNA14 (G protein subunit alpha 14)
- DUSP3 (dual specificity phosphatase 3)
- CDK4 (cyclin dependent kinase 4)
- SQSTM1 (sequestosome 1)
- TRAF2 (TNF receptor associated factor 2)
- PIN1 (peptidylprolyl cis/trans isomerase, NIMA-interacting 1)
- PLCG1 (phospholipase C gamma 1)
- RIT1 (Ras like without CAAX 1)
- PPP2R1B (protein phosphatase 2 scaffold subunit Abeta)
- CFL1 (cofilin 1)
- E2F1 (E2F transcription factor 1)
- PTEN (phosphatase and tensin homolog)
- CSNK2B (casein kinase 2 beta)
- AKT1 (AKT serine/threonine kinase 1)
- AKT1S1 (AKT1 substrate 1)
- MKNK1 (MAPK interacting serine/threonine kinase 1)
- PLA2G12A (phospholipase A2 group XIIA)
- PAK4 (p21 (RAC1) activated kinase 4)
- ARF1 (ARF GTPase 1)
- AP2M1 (adaptor related protein complex 2 subunit mu 1)
- UBE2N (ubiquitin conjugating enzyme E2 N)
- UBE2NL (ubiquitin conjugating enzyme E2 N like (gene/pseudogene))
- NFKBIB (NFKB inhibitor beta)
- EIF4E (eukaryotic translation initiation factor 4E)
- ARHGDIA (Rho GDP dissociation inhibitor alpha)
- CLTC (clathrin heavy chain)
- HRAS (HRas proto-oncogene, GTPase)
- STAT2 (signal transducer and activator of transcription 2)
- PPP1CA (protein phosphatase 1 catalytic subunit alpha)
- CDK2 (cyclin dependent kinase 2)

Study: PMC5364060
